Set: EIF3I
Species: Homo sapiens
Database: Enrichr library huMAP
Set type: proteins that physically interact with the named protein or belong to its complex
Resource: http://proteincomplexes.org/

Genes (14):
- EIF3A (eukaryotic translation initiation factor 3 subunit A)
- EIF3B (eukaryotic translation initiation factor 3 subunit B)
- EIF3C (eukaryotic translation initiation factor 3 subunit C)
- EIF3CL (eukaryotic translation initiation factor 3 subunit C like)
- EIF3D (eukaryotic translation initiation factor 3 subunit D)
- EIF3E (eukaryotic translation initiation factor 3 subunit E)
- EIF3F (eukaryotic translation initiation factor 3 subunit F)
- EIF3G (eukaryotic translation initiation factor 3 subunit G)
- EIF3H (eukaryotic translation initiation factor 3 subunit H)
- EIF3J (eukaryotic translation initiation factor 3 subunit J)
- EIF3K (eukaryotic translation initiation factor 3 subunit K)
- EIF3L (eukaryotic translation initiation factor 3 subunit L)
- EIF3M (eukaryotic translation initiation factor 3 subunit M)
- PRRC2B (proline rich coiled-coil 2B)
